Organism: Homo sapiens
Source: Harmonizome dataset DepMap CRISPR Gene Dependency
Set type: cell line
Association: gene-cell line associations by sensitivity of cell line to gene knockdown
Measurement: relative cell proliferation

Genes (551):
RPP25, FOXR1, TRIM13, TMTC1, FBN2, TMEM244, HECTD2, PDE4D, CYB5D1, MMUT, IFT20, ALKBH8, TM7SF3, ZNF799, ETFBKMT, AMT, RGS9, HASPIN, GRIK4, HIVEP1, IFNL2, SOAT2, AXIN1, PDP1, SLC25A44,
LMNTD1, SPEN, OR6C76, S100A1, ZNF286A, LRRC8A, RSBN1L, CDCA2, RGL3, RANBP3L, PPARG, SUSD1, NIPSNAP3A, TMEM170A, ITPRIPL2, RTCA, GLUL, MYL9, CISD1, OR7D2, INO80E, GUCY2F, BMAL2, CTNNBIP1, NCF2,
HOXC12, OR4K2, TBX19, GAA, C2, F5, ITPR2, METTL2A, CTAGE1, PRR4, LMAN1L, PDHB, ANKRD35, PPFIBP1, RAB3IL1, CD80, DPY19L3, IRF2BPL, AIMP1, MAT1A, VPS8, FAM110A, PGLYRP4, ST3GAL5, ZNF558,
PYGL, EIF2AK4, BCL2L2, OR56A3, NDNF, NR1H3, KCNRG, ARHGEF15, NRM, GASK1A, CEP95, RNF19A, FGF7, KLHL42, CASTOR1, C6orf47, LKAAEAR1, SLC1A7, HCN1, SYT10, HYAL3, CCNF, CSRNP2, LRP3, CYTH1,
OGFR, HOXB5, TRERF1, N4BP1, TGFBI, TMEM129, LY6G5C, PDHA1, DHH, MAP3K19, AIM2, MUCL1, TAB2, MAGI1, TNFRSF13C, IQCF6, AMN1, LRRC8C, LARGE2, SMIM18, PEAR1, QSOX1, RGS2, CRTAC1, ALOX5AP,
CACNG1, CNNM3, KLK8, ZKSCAN7, ARL11, ZIC1, HOXA4, BTBD3, PXDNL, CCN2, SLAMF8, LAP3, CHST9, IBTK, GNG13, MYH15, FRMD5, ZNF638, MTMR3, ZNF611, ZCCHC10, CYB561, CXCL13, PLA2G3, TUBA3C,
KPNA3, MST1R, PPHLN1, RAF1, TRIM62, HHEX, ARRB1, HOXD8, EPG5, HEPH, FAM81A, RXFP3, KLF4, UBXN2B, TRAF3, GJB1, ASNS, RRH, ASPHD1, UCP2, MEIS2, TMEM59, ABCC12, TSSC4, DLEU7,
FAM13B, VASN, USF3, ETV1, OR51A2, SELL, KDM6A, CCDC120, PRKAR1A, FKBP14, RGL4, GAS2L1, UGT2B17, DHCR24, PRRC2B, GNGT1, PPM1K, ATP2B1, RNF115, MORN4, TLCD4, ZNF791, SLC25A4, TRIM49B, SPINK2,
VIT, PDXDC1, LIMS2, MAPK13, PGAM4, CEACAM3, TGFBRAP1, TFPT, SLC29A4, CALHM3, ADHFE1, CANX, RTN1, DUSP4, TAAR8, TENT5C, TNRC6C, ZNF257, TNMD, TBK1, CXXC5, STKLD1, USP29, AADACL2, PKHD1,
NYAP2, NNT, MPZL1, C1QL4, HOXB2, CLTCL1, TPM4, ST6GALNAC3, DCAF15, WWP2, CASP14, RERG, SLC39A13, SHOC2, TASOR, LMBR1L, PNOC, GSTP1, OR4K15, CADPS2, SEPTIN9, OR6A2, ADH6, COMMD7, ASIC1,
ACYP2, MKKS, SLC27A3, OAZ2, CFB, FBXL15, CBX4, STMP1, PDLIM5, VDR, SYT6, TJP1, SPRYD7, KCNJ16, API5, ADGRB2, HIP1, ZNF804B, TXNDC2, ACER1, LMOD2, IL32, ZNF428, RPH3AL, ZIM3,
THRSP, EFCAB7, HERC3, SLAMF6, TTPA, NOX5, SELP, ZYG11B, S100A12, COL4A5, CST4, DXO, TMEM232, TAC4, CHRM4, SHANK1, CDKL1, IGFBP6, IL20RB, VWA3B, TEX15, STRADB, HLTF, ZNF707, PEX16,
ABCA1, NKAPD1, MACROH2A1, C2orf42, GIT1, OR1K1, IAPP, TCF15, DMAC2L, KEAP1, ADISSP, AUH, RO60, LOXL4, DHX58, SP2, CHTOP, RGS11, BMPR1A, FOXF1, OTUD3, CCDC87, CD84, ASPRV1, NTRK1,
LRIG1, SERPING1, UBE2K, FTL, PLEKHJ1, ASS1, DNAJA4, HINT3, PHKB, MUC1, ACSM2B, GPR141, H1-0, GPSM2, MARCHF2, LRRC40, ENPP1, ARRDC2, OR5M10, RIPK3, GMCL1, PACSIN3, COMT, SDC1, SAXO5,
MT1M, KRT82, PCDHGA10, PLA1A, FAM91A1, P2RY1, MCFD2, ANKEF1, PIK3IP1, PSMB8, NCOA5, UNG, STK38L, SUMO3, MYL12A, OR10R2, CHST14, DES, TET1, STK17A, ZNF557, ZNF350, SPINK13, FGB, ARL2BP,
CAMSAP1, SCYL3, TNFRSF14, INPP5J, FUBP1, SLC1A3, KRTAP5-6, CST11, AQP8, NEDD4, FIZ1, AKNA, ZNF610, POU4F2, USH1G, FGF12, SUMO1, LRIT2, FBLN7, KBTBD4, CDK16, TPM3, OR5H15, CXCL14, PTHLH,
IL21, MAB21L3, THUMPD3, TOR1AIP2, LIPH, DRICH1, ZFAND2A, GBP6, DEDD, PABPN1L, MATN1, ROM1, BAIAP3, AKAP19, PRSS16, RAB2B, RLF, KRTAP19-6, PC, FAM219B, TBX1, SMAGP, IFI27L2, SLC6A7, FSCB,
LRRC71, STYXL1, SYT16, NPM3, GJA1, PRAM1, ZNF30, GPR52, UBA7, WIPF3, C22orf42, TMEM266, TM4SF5, EPHA10, NRXN1, SLC25A19, BMP8A, ATG16L2, S100A8, ACADM, SHLD2, KCNH4, SLC27A1, COQ10A, INO80D,
PLCD4, C1orf52, PAFAH1B2, FAM234A, PPME1, ITPRIP, DIDO1, HRH1, LYSMD1, WAC, MSANTD3, CNBP, ZBTB21, COL9A2, UCHL5, PIAS1, ACY1, POR, LDB1, GBP2, SIRT1, SYNJ2, NEK4, FXR1, IL17D,
EIF4E3, HHLA2, ARHGAP5, SERP1, WSB2, SMYD5, GRAMD2A, R3HDM4, BIRC2, SLC8A1, NPTX2, ZC3HC1, TRIM39, PROB1, SHLD1, TEKTL1, APOOL, FGL1, ENDOV, SNX14, CLCC1, XAF1, OTUD6B, ATAD1, ACBD6,
CCDC34, SPTBN2, DAPK3, NFRKB, ALX3, PTPRCAP, ARHGDIG, CD1E, TEDDM1, FRS3, CDIP1, STX12, ADGRA2, TPRG1, OR7D4, RASA4B, VSTM2L, SUCLG1, ZDHHC1, IRX3, OR10AD1, PFDN4, IL3, RHEBL1, TGM4,
EFCC1, APOL2, STYX, RGS21, CD276, OR14J1, HGD, WNT11, CYTH4, BST2, SLC16A6, KIAA1549L, TACC1, ZFP1, GNPTG, KCNG3, THUMPD2, SLC1A5, SEMA4A, ADAM30, C14orf119, ACTR5, RNF31, DNAJA2, PYHIN1,
PURA

Set: CALU6
Link: https://depmap.org/portal/cell_line/ACH-000264
